Organism: Schizosaccharomyces pombe
Source: PomBase single-locus phenotype annotations

Genes whose perturbation gives this phenotype (2):
- clr4 (histone lysine H3-K9 methyltransferase (Suv39) Clr4): clr4delta (deletion, cell growth assay) PMID:18204818
- hus1 (checkpoint clamp complex protein Hus1): hus1delta (deletion, cell growth assay) PMID:18204818

Phenotype: sensitive to 2-bromo-2-(((4-methylphenyl)sulfonyl)methyl)-1-indanone
A phenotype observed in the vegetative growth phase of the life cycle in which cells show increased sensitivity to 2-bromo-2-(((4-methylphenyl)sulfonyl)methyl)-1-indanone. Cells stop growing (and may die) at a concentration of 2-bromo-2-(((4-methylphenyl)sulfonyl)methyl)-1-indanone that allows wild type cells to grow.
Identifier: FYPO:0004431
Synonyms: hypersensitive to 2-bromo-2-(((4-methylphenyl)sulfonyl)methyl)-1-indanone; sensitive to 2-bromo-2-(((4-methylphenyl)sulfonyl)methyl)-1-indanone during vegetative growth
Parent terms: is a increased sensitivity to chemical during vegetative growth
